Organism: Homo sapiens
Source: Harmonizome dataset DisGeNET Gene-Disease Associations
Set type: disease
Association: gene-disease associations curated from genetic association studies
Measurement: genetic association by data aggregation from genome-wide association and other genetic association studies

Genes (9):
C1QTNF5 CFH CFI EFEMP1 FSHR MFRP MSH2 RPE TIMP3

Gene set: Doyne Honeycomb Retinal Dystrophy
Link: https://www.disgenet.org/browser/0/1/0/C1832174
